WZ-7043
Homo sapiens, KEA3, KinomeScan library

Content: kinases bound by a drug in KINOMEscan assays

Kinases bound (27):
VGFR1 TAOK1 M3K2 FGFR3 FGFR4 LYN STK24 DDR2 MAP4K5 LCK CSF1R CAMK1D DDR1 MAP3K3 KIT TAOK2 STK26 CDK11A EPHB6 TAOK3 MAPK7 MAP3K4 EIF2AK4 FGFR2 FGFR1
PGFRB TIE1
